# regulation of skeletal muscle tissue development (GO:0048641)

Organism: Mus musculus
Source: miEAA, GO Annotations indirect mature

microRNAs (14):
mmu-miR-124-3p, mmu-miR-362-5p, mmu-miR-466f-3p, mmu-miR-17-5p, mmu-miR-425-5p, mmu-miR-410-3p, mmu-miR-703, mmu-miR-9-5p, mmu-miR-210-3p, mmu-miR-344d-3p, mmu-miR-1192, mmu-miR-344e-3p, mmu-miR-495-3p, mmu-miR-155-5p
